Organism: Xenopus laevis
Source: Gene Ontology annotations
Aspect: biological process
Evidence codes: ISS sequence or structural similarity

Genes annotated directly (1):
- vcp.S (valosin containing protein S homeolog): acts upstream of or within, ISS

GO term: endosome to lysosome transport via multivesicular body sorting pathway
The directed movement of substances from endosomes to lysosomes by a pathway in which molecules are sorted into multivesicular bodies, which then fuse with the lysosome.
Identifier: GO:0032510
Synonyms: endosome to lysosome transport via MVB sorting pathway
Parent terms: is a endosome to lysosome transport; is a endosome transport via multivesicular body sorting pathway
